Midline defect of the nose
Homo sapiens, Human Phenotype Ontology gene annotations

This term groups together three conditions that presumably represent different degrees of severity of a midline defect of the nose or nasal tip.

Identifier: HP:0004122
Synonyms: Central defect of nose; Central nasal defect; Midline nasal defect
Parent terms: is a Abnormal nasal morphology
Child terms with annotated genes: Midline nasal groove (4); Bifid nose (12)

Genes with this phenotype in their diseases (5):
- HYLS1 (HYLS1 centriolar and ciliogenesis associated): hydrolethalus syndrome 1 (OMIM:236680, 50/56)
- PTCH1 (patched 1): holoprosencephaly 7 (OMIM:610828)
- EFNB1 (ephrin B1): Craniofrontonasal dysplasia (ORPHA:1520, very frequent)
- ZSWIM6 (zinc finger SWIM-type containing 6): acromelic frontonasal dysostosis (OMIM:603671, 4/4)
- LONP1 (lon peptidase 1, mitochondrial): CODAS syndrome (ORPHA:1458, very frequent)

Further genes annotated to more specific terms (12):
- TBX4 (T-box transcription factor 4)
- FRAS1 (Fraser extracellular matrix complex subunit 1)
- ALX4 (ALX homeobox 4)
- ALX3 (ALX homeobox 3)
- GRIP1 (glutamate receptor interacting protein 1)
- TFE3 (transcription factor binding to IGHM enhancer 3)
- ALX1 (ALX homeobox 1)
- NF1 (neurofibromin 1)
- NSMF (NMDA receptor synaptonuclear signaling and neuronal migration factor)
- NUAK2 (NUAK family kinase 2)
- FREM2 (FRAS1 related extracellular matrix 2)
- FREM1 (FRAS1 related extracellular matrix 1)
